# atrium hypoplasia

Organism: Mus musculus (genes given as human orthologs)
Source: Harmonizome dataset MPO Gene-Phenotype Associations
Set type: phenotype
Association: gene-phenotype associations from phenotyping studies of knockout mice
Measurement: association by various assays depending on phenotype

underdevelopment or reduced size of one or both of the two upper chambers of the heart, usually due to reduced cell number (Mammalian Phenotype Ontology, MP_0004055)

Genes (7):
- FGFR2 (fibroblast growth factor receptor 2)
- GRK2 (G protein-coupled receptor kinase 2)
- HAS2 (hyaluronan synthase 2)
- HEXIM1 (HEXIM P-TEFb complex subunit 1)
- NIPBL (NIPBL cohesin loading factor)
- PARD3 (par-3 family cell polarity regulator)
- TBX5 (T-box transcription factor 5)

Link: http://www.informatics.jax.org/searches/Phat.cgi?id=MP:0004055
